# Dermatitis

Organism: Homo sapiens
Source: DisGeNET, all sources
Class: Disease or Syndrome

Score 0.3 or more (16):
- FLG (filaggrin)
- IL4 (interleukin 4)
- IL13 (interleukin 13)
- SHARPIN (SHANK associated RH domain interactor)
- DSG1 (desmoglein 1)
- NOD2 (nucleotide binding oligomerization domain containing 2)
- EGFR (epidermal growth factor receptor)
- ITGB2 (integrin subunit beta 2)
- HLA-B (major histocompatibility complex, class I, B)
- PARP1 (poly(ADP-ribose) polymerase 1)
- EGF (epidermal growth factor)
- VCAM1 (vascular cell adhesion molecule 1)
- ZFP36 (ZFP36 zinc finger CCCH-type)
- HLA-DQA1 (major histocompatibility complex, class II, DQ alpha 1)
- PLA2G4A (phospholipase A2 group IVA)
- CXCL12 (C-X-C motif chemokine ligand 12)

Score 0.1 to 0.3 (9):
- HCN2 (hyperpolarization activated cyclic nucleotide gated potassium and sodium channel 2)
- IL1A (interleukin 1 alpha)
- IL1B (interleukin 1 beta)
- IL6 (interleukin 6)
- IL17A (interleukin 17A)
- TNF (tumor necrosis factor)
- IL22 (interleukin 22)
- IL23A (interleukin 23 subunit alpha)
- IL31 (interleukin 31)

Score below 0.1, mostly text-mined (471):
IL33, TSLP, AHR, IFNG, IL10, MPO, CCL2, STAT3, IL17C, CXCL8, MMP9, PTGS2, SOD3, NLRP3, CAMP, MAPK14, F2RL1, IL5, IL18, MYD88, NFE2L2, RELA, STAT6, SYT1, TLR4,
TLR7, GORASP1, WNK1, CTLA4, GABPA, IL9, MMP2, PPARA, S100A8, CCL17, TLR2, TLR3, TNFRSF1A, NR1I2, CCL27, IL24, CD274, MYDGF, IL25, CARD14, IL38, TRPV3, MIR146A, ALOX15, BRAF,
BSG, CASP1, CAT, CCR3, CTNND1, CX3CR1, DSP, FAT1, FN1, MTOR, GATA3, GH1, CCR10, GPER1, GRB2, HMOX1, ICAM1, IFNA1, IFNA13, IL1R1, IL1RN, IL7R, CXCR2, ITGAM, ITGAX,
LGALS3, MT-CO2, PLG, PPARG, MAPK1, KLK6, S100A9, CCL11, CCL20, CCL22, TRIM21, STAT1, STAT5A, STAT5B, TAC1, TRBV20OR9-2, TXN, TRPV1, TNFSF14, IL36R, TRPA1, CCL26, GADD45G, CRIPTOP6, IL17RA,
KLK5, RABGEF1, CD207, FOXP3, TNFRSF12A, ZDHHC13, SLC52A1, RNF31, IL26, PBK, IL22RA2, MIR31, TMX2-CTNND1, MTCO2P12, NAT1, NAT2, ABCA1, ACHE, AP2A1, AGER, AGXT, ALB, ALDH3A2, ALOX5, ANXA1,
ANXA6, BIRC2, BIRC3, APOE, APRT, FASLG, ARG1, ASGR1, ASTN1, ATM, ALDH7A1, BDNF, BLMH, TSPO, C4A, C4B, C5, CALCR, CALR, CASP8, CBS, CD1A, CD1B, CD19, MS4A1,
CD27, CD28, TNFRSF8, CD40LG, CD44, CD74, CETN1, CHI3L1, CHRM3, CCR6, ACKR2, LTB4R, COL9A1, COL9A2, COL9A3, COL17A1, COMP, COX8A, CPOX, CRK, CRP, CSF2, CSF3, CSHL1, CCN2,
CTNNB1, CYP2D6, ACE, DECR1, DEFB1, DEFB4A, CFD, DLX3, TSC22D3, DUSP1, S1PR1, EDN1, EPAS1, EREG, ESR2, ETS1, FDFT1, FGF2, FGF7, FLNA, FLT3, FLT4, FOS, FOSB, FUT7,
GCH1, GLI3, CXCR3, GPR15, FFAR2, GPT, GRN, NR3C1, CXCL1, GSK3B, GZMB, HIF1A, HLA-DMA, HLA-DMB, HPR, HSPA1A, HSPA1B, IFNAR2, IFNB1, CCN1, RBPJ, IKBKB, IL2, IL2RA, IL4R,
IL12RB2, IL15, IL15RA, IL16, IRAK1, IRF2, ISG20, ITGAE, ITGB1, JAK1, JAK2, JUN, JUNB, JUND, KRT10, KRT17, LAMA3, RPSA, LDLR, LEP, LGALS9, LTA, LTB, SMAD7, MBL2,
MC1R, MC5R, MCC, MDM2, MFAP1, MIF, MAP3K11, NR3C2, MME, MMP3, CD200, MRC1, MT-CYB, NOS2, NOTCH1, OSM, PAEP, REG3A, PAPPA, PCSK2, PDCD1, PECAM1, CFP, PIK3CA, PIK3CB,
PIK3CD, PIK3CG, PLA2G1B, PLAT, PLAU, PLAUR, PLCB3, PMS1, POMC, PREP, MAPK3, MAPK8, KLK7, PSMD7, PTGDS, PTPN2, RAC2, PLAAT4, REN, S100A7, SCN8A, CCL5, CXCL11, CX3CL1, SDC1,
SLC6A8, SOD2, STAT4, STIM1, STK10, ADAM17, TAP1, TEK, TFAP2A, TGFB1, TGM2, TGM3, THBD, THBS1, TIMP2, TLE1, TNFAIP3, TP53, TRAF2, TRAF5, TRAF6, TRPM2, TNFRSF4, TYK2, TYR,
TYRP1, VDR, VEGFC, VTN, XBP1, XRCC1, SLC30A4, AIMP2, SLC7A5, CDR3, NRIP1, TAM, IKBKG, TP63, AKR1C3, MBTPS1, RIPK1, TNFSF12, TNFSF10, GALR2, CFLAR, HDAC3, EIF2B5, SOCS3, PSTPIP1,
ARHGEF2, IL32, MSC, S1PR2, VAMP3, ADIPOQ, COX5A, GRAP2, TBPL1, PCLAF, TNFSF15, GDF11, RABEPK, LANCL1, TNIP1, CLEC10A, AHSA1, RBCK1, POSTN, TRAF3IP2, HPSE, MALT1, EBNA1BP2, CD160, KLK8,
NLRP1, POFUT1, RBFOX2, CASP14, RIGI, SMPX, RNF19A, RTTN, POLDIP2, PTPN22, SLC17A5, IL36RN, NPTN, ATP2C1, LAT, NAAA, IL37, C5AR2, ADAMDEC1, HPGDS, BLNK, IL19, DUOX2, IL21R, SDF4,
SLC25A37, RTRAF, IL17D, TLR9, KRT20, PARP14, IL17RD, MEG3, SLC39A4, VAC14, SLURP1, S100A14, MAVS, STIM2, NLRC4, IL21, PIEZO2, ATOD1, CRLF2, IFIH1, ROBO3, ELOVL1, BCL11B, ELOVL6, CLMP,
ZC3H12A, ARMC9, TMEM79, ORAI1, UBASH3B, DMKN, IL17F, MRGPRF, MRGPRX2, AP1S3, IL17RE, SLCO6A1, CD109, CARMIL2, CD300LF, IL23R, GPBAR1, BTLA, ZNF746, CLEC4C, MPZL3, CERS3, OPN5, IL27, NPNT,
CXCL17, S100A7A, HCAR2, ARMH1, MCIDAS, ARSH, GSTK1, GPR15LG, MIR145, MIR155, MIR21, MIR210, MIR26B, MIR17HG, TNFSF12-TNFSF13, MIR485, SCART1, CCR2, HMGA1P6, DEFB4B, H3P28

UMLS: C0011603
